Organism: Homo sapiens
Source: Enrichr library Azimuth 2023
Set type: marker genes of a cell type
Resource: https://azimuth.hubmapconsortium.org/

Genes (9):
- ANXA1 (annexin A1)
- CD8A (CD8 subunit alpha)
- IL7R (interleukin 7 receptor)
- KRT1 (keratin 1)
- LDHB (lactate dehydrogenase B)
- LINC02446 (long independently transcribed non-coding RNA 2446)
- NELL2 (neural EGFL like 2)
- TRAC (T cell receptor alpha constant)
- YBX3 (Y-box binding protein 3)

Set: PBMC-L2-CD8+ Central Memory T
